GO term: N-acetylgalactosamine-6-sulfatase activity
Species: Sus scrofa
Database: Gene Ontology annotations
Description: Catalysis of the hydrolysis of the 6-sulfate groups of the N-acetyl-D-galactosamine 6-sulfate units of chondroitin sulfate and of the D-galactose 6-sulfate units of keratan sulfate.
Identifier: GO:0043890
Synonyms: acetylgalactosamine 6-sulfatase activity; galactose-6-sulfate sulfatase activity; N-acetyl-D-galactosamine-6-sulfate 6-sulfohydrolase activity; N-acetylgalactosamine 6-sulfatase activity; N-acetylgalactosamine-6-sulfate sulfatase activity
Parent terms: is a sulfuric ester hydrolase activity
Aspect: molecular function
Evidence codes: IEA electronic annotation

Genes annotated directly (1):
- GALNS (galactosamine (N-acetyl)-6-sulfatase): enables, IEA
